negative regulation of astrocyte differentiation
Homo sapiens, Harmonizome dataset GO Biological Process Annotations 2015

Any process that stops, prevents, or reduces the frequency, rate or extent of astrocyte differentiation. (Gene Ontology, GO_0048712)

Link: http://amigo.geneontology.org/amigo/term/GO:0048712
Set type: biological process

Genes (12):
- NTRK3 (neurotrophic receptor tyrosine kinase 3)
- FGFR3 (fibroblast growth factor receptor 3)
- DAB1 (DAB adaptor protein 1)
- HES5 (hes family bHLH transcription factor 5)
- ATF5 (activating transcription factor 5)
- ID4 (inhibitor of DNA binding 4)
- F2 (coagulation factor II, thrombin)
- NR2E1 (nuclear receptor subfamily 2 group E member 1)
- MYCN (MYCN proto-oncogene, bHLH transcription factor)
- GPR37L1 (G protein-coupled receptor 37 like 1)
- NOG (noggin)
- NF1 (neurofibromin 1)
